Organism: Homo sapiens
Source: Gene Ontology annotations
Aspect: biological process
Evidence codes: IEA electronic annotation

Genes annotated directly (2):
- PDX1 (pancreatic and duodenal homeobox 1): involved in, IEA
- ALAD (aminolevulinate dehydratase): involved in, IEA

Further genes annotated to more specific terms (78):
- ABCA1 (ATP binding cassette subfamily A member 1)
- ABRAXAS2 (abraxas 2, BRISC complex subunit)
- ALDH1A2 (aldehyde dehydrogenase 1 family member A2)
- ALPL (alkaline phosphatase, biomineralization associated)
- AQP3 (aquaporin 3 (Gill blood group))
- ASCL1 (achaete-scute family bHLH transcription factor 1)
- BABAM1 (BRISC and BRCA1 A complex member 1)
- BABAM2 (BRISC and BRCA1 A complex member 2)
- BCHE (butyrylcholinesterase)
- BECN1 (beclin 1)
- BGLAP (bone gamma-carboxyglutamate protein)
- BMP7 (bone morphogenetic protein 7)
- BRCC3 (BRCA1/BRCA2-containing complex subunit 3)
- CASR (calcium sensing receptor)
- CAT (catalase)
- CCND1 (cyclin D1)
- CD4 (CD4 molecule)
- CDKN2D (cyclin dependent kinase inhibitor 2D)
- CDON (cell adhesion associated, oncogene regulated)
- COL1A1 (collagen type I alpha 1 chain)
- CXCL10 (C-X-C motif chemokine ligand 10)
- CYP1A1 (cytochrome P450 family 1 subfamily A member 1)
- CYP24A1 (cytochrome P450 family 24 subfamily A member 1)
- CYP26A1 (cytochrome P450 family 26 subfamily A member 1)
- CYP26B1 (cytochrome P450 family 26 subfamily B member 1)
- CYP27B1 (cytochrome P450 family 27 subfamily B member 1)
- DNMT3A (DNA methyltransferase 3 alpha)
- EEF2 (eukaryotic translation elongation factor 2)
- EPO (erythropoietin)
- F5 (coagulation factor V)
- F7 (coagulation factor VII)
- FES (FES proto-oncogene, tyrosine kinase)
- FGF23 (fibroblast growth factor 23)
- FOLR1 (folate receptor alpha)
- FOLR2 (folate receptor beta)
- FOLR3 (folate receptor gamma)
- GAS6 (growth arrest specific 6)
- GATA4 (GATA binding protein 4)
- GDAP1 (ganglioside induced differentiation associated protein 1)
- GPX1 (glutathione peroxidase 1)
- GSTP1 (glutathione S-transferase pi 1)
- HLCS (holocarboxylase synthetase)
- HSPA9 (heat shock protein family A (Hsp70) member 9)
- ITGA2 (integrin subunit alpha 2)
- KL (klotho)
- KYNU (kynureninase)
- LEP (leptin)
- LRAT (lecithin retinol acyltransferase)
- MAP1B (microtubule associated protein 1B)
- MDM2 (MDM2 proto-oncogene)
- MIR125B1 (microRNA 125b-1)
- MTHFR (methylenetetrahydrofolate reductase)
- NCOA3 (nuclear receptor coactivator 3)
- NFKBIZ (NFKB inhibitor zeta)
- OTC (ornithine transcarbamylase)
- PENK (proenkephalin)
- PHEX (phosphate regulating endopeptidase X-linked)
- PIM1 (Pim-1 proto-oncogene, serine/threonine kinase)
- POSTN (periostin)
- PPARD (peroxisome proliferator activated receptor delta)
- PTH (parathyroid hormone)
- RARA (retinoic acid receptor alpha)
- SCAP (SREBF chaperone)
- SFRP1 (secreted frizzled related protein 1)
- SHMT2 (serine hydroxymethyltransferase 2)
- SLC22A4 (solute carrier family 22 member 4)
- SLC34A1 (solute carrier family 34 member 1)
- SOD2 (superoxide dismutase 2)
- SPP1 (secreted phosphoprotein 1)
- SRSF2 (serine and arginine rich splicing factor 2)
- STC1 (stanniocalcin 1)
- STC2 (stanniocalcin 2)
- TGFB1 (transforming growth factor beta 1)
- TPCN2 (two pore segment channel 2)
- TRIM25 (tripartite motif containing 25)
- TSPO (translocator protein)
- TYR (tyrosinase)
- VDR

GO term: response to vitamin
Any process that results in a change in state or activity of a cell or an organism (in terms of movement, secretion, enzyme production, gene expression, etc.) as a result of a vitamin stimulus.
Identifier: GO:0033273
Parent terms: is a response to nutrient
Child terms with annotated genes: response to vitamin B1 (3); response to vitamin K (5); response to vitamin A (13); response to vitamin E (8); response to vitamin B2 (1); response to vitamin D (31); response to vitamin B3 (2); response to L-ascorbic acid (5); response to vitamin B6 (7); response to folic acid (10); response to biotin (2); cellular response to vitamin (23)
